# PD193436

Organism: Homo sapiens
Source: Probes & Drugs

Targets (4):
- BLA: biochemical pActivity 7.04
- BLA CMY-2: biochemical pActivity 8.1
- BLAUOE-1: inhibitor; covalent
- OXA-48: inhibitor; covalent
